Organism: Saccharomyces cerevisiae S288C
Source: Gene Ontology annotations
Aspect: biological process
Evidence codes: IGI genetic interaction; IMP mutant phenotype

Genes annotated directly (2):
- DAL80 (Dal80p): involved in, IMP PMID:1944286; IMP PMID:6757722; IMP PMID:7899075
- GZF3 (Gzf3p): involved in, IGI with DAL80 PMID:9106207; IMP PMID:9171383; IMP PMID:9171427

GO term: nitrogen catabolite repression of transcription
A transcription regulation process in which the presence of one nitrogen source leads to a decrease in the frequency, rate, or extent of transcription of specific genes involved in the metabolism of other nitrogen sources.
Identifier: GO:0090295
Synonyms: negative regulation of transcription by nitrogen catabolites; nitrogen catabolite repression
Parent terms: is a negative regulation of DNA-templated transcription; is a catabolite repression; is a nitrogen catabolite regulation of transcription
